negative regulation of female gonad development (GO:2000195)
Mus musculus, miEAA, GO Annotations indirect mature

microRNAs (10):
mmu-miR-124-3p, mmu-miR-130a-3p, mmu-miR-17-5p, mmu-miR-19a-3p, mmu-miR-19b-3p, mmu-miR-200b-3p, mmu-miR-200c-3p, mmu-miR-20a-5p, mmu-miR-764-3p, mmu-miR-92a-3p
